Gene list: PMC3251532__F5
Species: Homo sapiens
Database: Harmonizome dataset PFOCR Pathway Figure Associations 2023
Description: The lymphocte-specific gene (A) or urine peptide (B) markers (Pathway Figure Optical Character Recognition, )
Study: PMC3251532
Link: https://pfocr.wikipathways.org/figures/PMC3251532__F5.html
Set type: pathway

Genes (9):
ABCC1 CCND2 HCCS MRAS NBN PRKACA PTPRCAP UCN ZNF107
